Organism: Macaca mulatta
Source: Gene Ontology annotations
Aspect: biological process
Evidence codes: IBA biological aspect of ancestor; IEA electronic annotation

Genes annotated directly (2):
- AMER1 (APC membrane recruitment protein 1): involved in, IBA; IEA
- LRRK2 (leucine rich repeat kinase 2): involved in, IEA; IBA

Genes annotated directly: involved in, IEA (17):
- GSKIP (GSK3B interacting protein)
- DACT1 (dishevelled binding antagonist of beta catenin 1)
- RNF14 (ring finger protein 14)
- FAM53B (family with sequence similarity 53 member B)
- DAAM2 (dishevelled associated activator of morphogenesis 2)
- GPC3 (glypican 3)
- CDK14 (cyclin dependent kinase 14)
- OTULIN (OTU deubiquitinase with linear linkage specificity)
- FOLR1 (folate receptor alpha)
- GNAQ (G protein subunit alpha q)
- BTRC (beta-transducin repeat containing E3 ubiquitin protein ligase)
- FZD7 (frizzled class receptor 7)
- CCNY (cyclin Y)
- CTNND2 (catenin delta 2)
- EMD (emerin)
- PSEN1 (presenilin 1)
- ZNRF3 (zinc and ring finger 3)

Genes annotated directly: involved in, IBA (10):
AMER2, CCNYL1, LOC114674380, LOC114674388, LOC700258, LOC704495, LOC715684, PPP2R3A, PTK7, RECK

Further genes annotated to more specific terms (174):
CSNK1G3, AMFR, PTPRO, SFRP1, CSNK1A1, UBE2B, TLE7, USP8, TNKS2, ADGRA2, CTNNB1, OTUD5, GLI3, NFKB1, SFRP2, FRZB, KREMEN1, GREM1, EGFR, SDHAF2, COL1A1, SFRP4, RBMS3, XIAP, A0A1D5RI02,
NPHP4, IGFBP2, FRMD8, TNKS, WNT5A, LGR5, NPHP3, ZBED3, CTNNBIP1, WDR48, PFDN5, TPBGL, NOTUM, MCC, WNT11, DACT3, RUVBL1, NEK4, AXIN1, STK4, CDH3, JADE1, CDON, ANKRD66, APC,
STK3, LYPD6, TMEM278, DAB2, LATS2, LIMD1, MAD2L2, NRARP, APC2, FRAT1, USP34, DKK2, SOX10, SFRP5, GPC5, NKD1, GID8, SOX17, DKKL1, PTPRU, ZRANB1, TRPM4, NHERF1, DAB2IP, ILK,
WLS, CCDC88C, CCAR2, USP47, FZD6, PRICKLE1, PLEKHA4, VCP, BAMBI, JRK, FZD9, SCEL, CYLD, RNF220, EGF, LZTS2, BICC1, WNK2, RSPO4, FERMT1, UBR5, LRRK1, DKK1, SOX9, TMEM131L,
NKD2, USP46, RSPO3, CSNK1G2, RNF146, HHEX, WNK1, TBL1Y, STK11, TMEM88, LMBR1L, GSK3B, ADNP, LOC706619, TLE1, RSPO1, SPIN4, WNT3A, RSPO2, NOG, INVS, PRKN, PPM1B, SNAI2, CAPRIN2,
DKK3, TLE6, CSNK1E, CHD8, TGFB1, LRP4, GLI1, CSNK1A1L, LGR4, BMP2, DDIT3, TPBG, WDR20, TLE3, PPM1N, SOST, DKK4, APOE, AXIN2, IGFBP1, WWTR1, CSNK1D, MESP1, CLSTN1, SOX13,
TLE2, ZEB2, KANK1, TMEM9, EGR1, ATP6AP2, UBAC2, DRAXIN, TBL1XR1, TCF7L2, LATS1, RUVBL2, TBL1X, MDK, TMEM198, PPM1A, CSNK1G1, TMEM64, SOX4, SHISA6, DDX3X, PIN1, IGFBP4, TMEM170B

GO term: regulation of canonical Wnt signaling pathway
Any process that modulates the rate, frequency, or extent of the Wnt signaling pathway through beta-catenin, the series of molecular signals initiated by binding of a Wnt protein to a frizzled family receptor on the surface of the target cell, followed by propagation of the signal via beta-catenin, and ending with a change in transcription of target genes.
Identifier: GO:0060828
Synonyms: regulation of canonical Wnt receptor signaling pathway; regulation of canonical Wnt receptor signalling pathway; regulation of canonical Wnt-activated signaling pathway; regulation of Wnt receptor signaling pathway through beta-catenin
Parent terms: is a regulation of Wnt signaling pathway
Regulates: regulates canonical Wnt signaling pathway
Child terms with annotated genes: negative regulation of canonical Wnt signaling pathway (106); positive regulation of canonical Wnt signaling pathway (85)
